Disease: sudden infant death syndrome
Species: Xenopus tropicalis
Database: Alliance of Genome Resources disease annotations
Description: A syndrome that is characterized by the sudden death of an infant that is not predicted by medical history and remains unexplained after a thorough forensic autopsy and detailed death scene investigation.
Identifier: DOID:9007
Synonyms: cot death; cot deaths; crib death; SID; SIDS; sudden death of nonspecific cause in infancy
Parent terms: is a syndrome; is a Infant Death; is a Sudden Death
Evidence codes: IEA electronic annotation

Associated genes (7):
- vegfa (vascular endothelial growth factor A): marker via orthology, IEA based on VEGFA (Hsa)
- snta1 (syntrophin, alpha 1): implicated via orthology, IEA based on SNTA1 (Hsa)
- tspyl2 (TSPY-like 2): implicated via orthology, IEA based on TSPYL1 (Hsa)
- vegfb (vascular endothelial growth factor B): marker via orthology, IEA based on VEGFA (Hsa)
- scn5a (sodium channel, voltage gated, type V alpha subunit): implicated via orthology, IEA based on SCN5A (Hsa)
- slc6a4 (solute carrier family 6 (neurotransmitter transporter), member 4): implicated via orthology, IEA based on Slc6a4 (Mmu)
- vhl (von Hippel-Lindau tumor suppressor): implicated via orthology, IEA based on Vhl (Mmu)
